Organism: Candida albicans SC5314
Source: Gene Ontology annotations
Aspect: biological process
Evidence codes: IMP mutant phenotype

Genes annotated directly (3):
- ASH1 (DNA-binding transcription repressor): acts upstream of or within, IMP PMID:12446785
- SRV2 (adenylate cyclase-binding protein): acts upstream of or within, IMP PMID:11325951
- PDE2 (3',5'-cyclic-nucleotide phosphodiesterase): acts upstream of or within, IMP PMID:14523128

Further genes annotated to more specific terms (62):
- SIT4 (type 2A-related serine/threonine-protein phosphatase)
- CTN3 (carnitine O-acetyltransferase)
- CWT1 (Cwt1p)
- VPS28 (ESCRT-I subunit protein)
- PGA59 (Pga59p)
- PTC8 (Ptc8p)
- RIM20 (Rim20p)
- KRE5 (Kre5p)
- PMT2 (dolichyl-phosphate-mannose-protein mannosyltransferase)
- SOG2 (Sog2p)
- CCN1 (Ccn1p)
- RIM9 (Rim9p)
- SSK1 (mitogen-activated protein kinase kinase kinase)
- CAS4 (Cas4p)
- NOT4 (CCR4-NOT core ubiquitin-protein ligase subunit)
- HAP5 (Hap5p)
- SRR1 (Srr1p)
- EFG1 (KilA-N domain-containing central transcriptional regulator EFG1)
- SSY1 (Ssy1p)
- TOP2 (DNA topoisomerase 2)
- BMH1 (14-3-3 family protein)
- CAALFM_C207290WA (deoxyhypusine monooxygenase)
- RBR1 (Rbr1p)
- RCK2 (serine/threonine protein kinase)
- OLE1 (stearoyl-CoA 9-desaturase)
- SNF7 (ESCRT-III subunit protein)
- CBK1 (serine/threonine protein kinase)
- ALS1 (adhesin factor ALS1)
- CPH2 (Cph2p)
- SSU81 (osmosensor)
- MOB2 (Mob2p)
- SWI1 (Swi1p)
- NRG1 (Nrg1p)
- PMT4 (dolichyl-phosphate-mannose-protein mannosyltransferase)
- ASC1 (40S ribosomal protein RACK1)
- VPS22 (ESCRT-II subunit protein)
- GCN4 (amino acid starvation-responsive transcription factor)
- GDA1 (guanosine diphosphatase)
- SUR7 (Sur7p)
- YAK1 (serine/threonine protein kinase)
- VPS36 (ESCRT-II subunit protein)
- HGC1 (cyclin)
- PMT6 (dolichyl-phosphate-mannose-protein mannosyltransferase)
- HGT1 (Hgt1p)
- INP51 (phosphoinositide 5-phosphatase)
- GPA2 (guanine nucleotide-binding protein subunit alpha)
- SFL2 (Sfl2p)
- MNN2 (Mnn2p)
- MP65 (putative family 17 glucosidase)
- KIC1 (putative serine/threonine protein kinase)
- CSH3 (Csh3p)
- HGT12 (Hgt12p)
- UME6 (Zn(II)2Cys6 transcription factor UME6)
- RIM21 (Rim21p)
- PSD1 (phosphatidylserine decarboxylase 1)
- VPS20 (ESCRT-III subunit protein)
- RIM101 (alkaline-responsive transcriptional regulator)
- MSS11 (Mss11p)
- SNF2 (SWI/SNF catalytic subunit)
- CAALFM_C306700CA (uncharacterized protein)
- KEM1 (chromatin-binding exonuclease)
- HYM1 (Hym1p)

GO term: response to neutral pH
Any process that results in a change in state or activity of a cell or an organism (in terms of movement, secretion, enzyme production, gene expression, etc.) as a result of a neutral pH (pH close to 7) stimulus. pH is a measure of the acidity or basicity of an aqueous solution.
Identifier: GO:0036176
Parent terms: is a response to pH
Child terms with annotated genes: filamentous growth of a population of unicellular organisms in response to neutral pH (61); cellular response to neutral pH (52)
